GO term: calcium ion-transporting ATPase complex
Species: Canis lupus familiaris
Database: Gene Ontology annotations
Description: Protein complex that carries out the reaction: ATP + H2O + Ca2+(out) = ADP + phosphate + Ca2+(in).
Identifier: GO:0090534
Parent terms: is a cation-transporting ATPase complex
Aspect: cellular component
Evidence codes: IEA electronic annotation

Genes annotated directly (1):
- PLN (phospholamban): part of, IEA
